Set: PMC9509360-41419 2022 5262 MOESM6 ESM.xlsx-Fig 2D MSC Targeted RNF4-Up
Species: Homo sapiens
Database: Enrichr library Rummagene signatures
Study: PMC9509360
Set type: gene sets mined from supplementary tables of open-access papers
Resource: https://rummagene.com/

Labelled up (592):
KHNYN, TEX22, SNX27, DNAJB13, PHLDA3, KLKB1, AKR1B1, SLC29A1, SLC31A2, MAP3K2, MIF4GD, DENND2D, PTCH1, TUSC2, KLHL15, SLC5A6, GBA2, ATXN7L3B, G3BP1, PCDHAC2, AKR1B10, CXCL1, PHYHIP, PTAFR, CLDN1,
AOC2, RHEBL1, MTF2, FAM86B1, SPPL3, ZDHHC11, CYREN, CDC37L1, AVL9, STARD5, ZSWIM5, ZNF202, M6PR, PLTP, VAC14, COL1A1, LRRC8B, TNFSF9, AJUBA, VASH1, SYN1, TGFBRAP1, ZNF667, APH1B, TMEM205,
SLC47A1, TTC9, OXSM, PDE6A, ASTN2, IKBKE, PTPDC1, HHAT, ZCCHC3, LMBR1L, KLF11, KCNE1, SCAMP5, KCNG1, GLI1, LAMA1, PAIP2B, ICAM4, IFNAR2, E2F5, TMEM253, FNIP1, APOL2, BEND7, LRRC57,
SH2D4A, ABCA1, WASHC2A, UGCG, CPE, CDC42SE1, COL24A1, NRAS, ZNF382, ADPRH, PDZK1IP1, BTG2, DENND11, FBXO32, LCA5L, FLVCR2, ZKSCAN4, PDGFA, PAQR7, OTUD7B, PRUNE1, EBAG9, IGFBP2, RNF44, MAP3K4,
ABTB2, TP53INP1, MTMR3, BEST3, OSGEPL1, STOX2, QSER1, GNPTAB, TBKBP1, DDI2, VSIG10, SLC68A1, SINHCAF, NRCAM, SLC25A45, PARD6B, P2RY1, IL18, ZNF706, PARP6, CPT2, HMBOX1, CPSF4, ZBTB34, TFEC,
CYSRT1, CADM1, GTPBP2, LEF1, MAP3K10, DPP4, SLC48A1, HKDC1, IST1, NXPE3, SRRM3, MT-ATP8, SMOX, CEACAM19, ESR1, PF4V1, FRAT2, ETV3, MTARC1, YIPF1, RAPSN, FAM120C, ARAP3, ZDHHC11B, PRTG,
RASL11B, RNF2, LYPD5, SPARC, STRADB, AKT3, TIMP4, EPS15, RAB38, NPAS3, SLC7A10, TNIP3, FASTKD5, ATP13A3, CASP7, PIM1, DCLK3, NDC1, ALDH3A2, SH3TC1, WWC1, LY96, THSD1, MMD, SLC35D2,
PRDM11, H1-0, ACOT13, TRIB1, HIPK2, PTCHD4, RASSF5, SAA2, HRH4, LRP4, PLEKHF1, CNTF, RNFT2, BIRC3, PPME1, FER1L5, TIMMDC1, TRAPPC10, FTL, PSAP, GID4, SLC30A1, HTRA3, MAP1A, AARS1,
FBXO22, CD74, MSL1, RAPGEFL1, CELSR2, MT1X, FAIM2, CTSA, IER5L, SLC47A2, CCDC148, SAA1, RIT1, FIZ1, APBB2, SYNPO, CHST15, SLC49A4, SAT1, SASS6, C2CD3, KMT2D, MBD6, LRRC61, FAHD2B,
TSPAN7, FAM222B, RTN3, ZFP36L1, GXYLT2, BMF, TKT, NIPA1, PANK1, NEURL2, RNF144B, DTX3, KCNE3, FBXO27, LDHC, UHMK1, GREB1, CABYR, SPSB1, PF4, FAM131A, BTBD3, GABARAPL1, ZSWIM6, CCDC117,
NECTIN4, VGLL4, DNM1, RADX, LIAS, CMTM4, TMEM138, BLMH, MT-ND3, CXCL6, SGPL1, BHLHE41, BRWD3, TBC1D22B, CELSR1, LBR, GNPDA1, PLA2G4C, IRS2, RNF38, SMAD7, CCL26, ACER2, E2F6, KDM4D,
HOXD8, TNRC6A, MED6, WNT10B, CNOT6L, ZNF7, AGO2, TGIF1, CCNJ, STK4, AGFG1, ZBTB5, PCNA, TRIM16L, CACUL1, MLXIP, ARNT, FAM91A1, LACTB, ARHGAP19, PRDM4, OPN3, AGTRAP, CUTC, CXCL3,
ICOSLG, ZNF852, KCTD21, BLTP3A, TMCC2, CLMN, BRPF3, IDH1, BEST1, PMAIP1, DCLK2, RTL6, RAD51C, LTB4R2, MXD1, PLEKHH1, AMER1, ACBD6, ZMIZ1, ZFYVE9, PTPRJ, SFMBT1, GAN, CPA4, GRIN2C,
MBD5, NFE2L3, FDXR, SLC7A6, GDF15, TMEM63B, SFXN5, WDR53, INPP5J, HLX, PLCXD2, PDPN, HUS1B, NEMP2, CCL20, ZKSCAN7, DNMT3A, SRXN1, NMB, ZKSCAN3, HMOX1, ACAD8, RAB29, CNOT6, INHBC,
ALAS1, RBM47, CSDC2, KLHL38, MT2A, AREL1, ZBTB18, ENTREP1, SETD5, OARD1, ATP6V1C1, TMEM79, IL20RB, FAM86B2, DTNB, TMEM59L, SLC46A3, LRRC39, MCTS2, PATL1, NAV2, TNFSF15, SLC39A9, BBC3, TTYH3,
C2, GATM, SESN2, L2HGDH, ATF3, TRIM32, TMEM41A, PIGA, BEX1, SLC31A1, CDC23, USP28, UCP2, GLP2R, SRRD, CUL3, ICAM1, RIMS4, ZP3, TYW2, FAHD2A, ZSCAN29, G6PD, ZC2HC1C, PRR5L,
CATIP, EPB41, NQO1, HOXA9, FAM217B, IQCC, HDHD3, NEK4, NFATC3, CREB3L4, CDC14A, PTBP3, DUSP19, NAA60, COL7A1, OLAH, ACVR2B, BAZ2A, MRRF, SLC25A44, ZBTB20, ATP6V1A, WASHC2C, SQSTM1, CD14,
GALK2, PKD1L2, IGDCC4, TREM1, MARCHF8, TIFA, ZSWIM4, NKX3-1, ASCC1, DUSP5, PIM2, AKAP3, ZNF263, SALL4, ZNF329, SLC11A2, SLC6A8, GCNT3, COL4A1, TADA2A, BAZ2B, TNRC6B, NFKBIE, BLNK, ASAP1,
TLR1, ERI2, CYFIP2, TREM2, SCN1B, FTH1, ITIH3, PNMA8A, TULP4, SLCO2B1, P2RX6, USP6NL, CNOT1, AZIN2, RCC2, TOP3B, RARRES1, BEX2, NPL, C3, PAIP2, VWCE, HTATIP2, KDM5C, TMPPE,
ENO2, EGR2, GADD45A, USP54, COL1A2, PGAP4, TRIAP1, DNHD1, LONRF3, CXCL5, MMP2, KLHL12, IL1RAP, GADD45G, RNF185, ZNF551, AQP11, CLSTN3, TXNRD1, OSGIN1, PPM1D, TSKU, GPR156, ISCU, ALS2,
UCP3, MIEF1, CCND2, TNFSF14, SLC7A1, HEATR6, USP21, MMP3, TXN, PCED1B, ZCCHC2, TTC12, PTPRU, ZNF652, MCTP1, GRHL3, DCAF6, ANGPTL4, SESN1, NHLRC1, AKR1B15, GABARAPL3, RHBDD3, ADTRP, EBI3,
PLIN2, PPM1H, TLK1, IL34, PHF7, PLAGL2, AHCYL1, GRK3, EEF2KMT, TGFBR3, HIF1AN, AMMECR1, KDM4E, AMIGO2, CYB5R4, MATCAP2, ARID1A, ONECUT2, MVB12B, ORAI3, BCO2, PLK2, KDM4F, ZDHHC6, ZNF212,
TBCCD1, ABCC3, PTK2, CNOT11, CD82, TBP, TAF9B, TRIM35, NFKBIA, PPP1R14C, TRIM16, LZTS3, DICER1, AOC3, SLC38A6, CYB561A3, FOXP4, ANKRA2, GALC, NINJ1, PPP4R3A, TXNDC12, APOL1, NKIRAS2, RNF139,
LONRF1, HOXC8, PATL2, SEL1L3, PDE7A, SYNGAP1, TMEM164, ANKRD46, BNC1, DRC10, PTGR1, CXCL2, HOXC13, DCP1B, JUNB, TDP2, SNAPC5
